Organism: Rattus norvegicus
Source: miEAA, miRBase Family precursor

microRNAs (2):
- rno-mir-218a-2
- rno-mir-218a-1

microRNA set: mir-218
